Organism: Homo sapiens
Source: DIANA-TarBase v9

Targets supported by qCLASH (1):
- MIF (macrophage migration inhibitory factor)

microRNA: hsa-miR-4466
